Organism: Bos taurus
Source: Gene Ontology annotations
Aspect: biological process
Evidence codes: IEA electronic annotation

Genes annotated directly (1):
- GLYATL2 (glycine-N-acyltransferase like 2): involved in, IEA

GO term: monounsaturated fatty acid catabolic process
The chemical reactions and pathways resulting in the breakdown of monounsaturated fatty acid.
Identifier: GO:1903965
Synonyms: monounsaturated fatty acid breakdown; monounsaturated fatty acid catabolism; monounsaturated fatty acid degradation
Parent terms: is a fatty acid catabolic process
